# glycolytic process

Organism: Homo sapiens
Source: Harmonizome dataset GO Biological Process Annotations 2015
Set type: biological process

The chemical reactions and pathways resulting in the breakdown of a carbohydrate into pyruvate, with the concomitant production of a small amount of ATP. Glycolysis begins with the metabolism of a carbohydrate to generate products that can enter the pathway and ends with the production of pyruvate. Pyruvate may be converted to acetyl-coenzyme A, ethanol, lactate, or other small molecules. (Gene Ontology, GO_0006096)

Genes (39):
- ADPGK (ADP dependent glucokinase)
- ALDOA (aldolase, fructose-bisphosphate A)
- ALDOB (aldolase, fructose-bisphosphate B)
- ALDOC (aldolase, fructose-bisphosphate C)
- BPGM (bisphosphoglycerate mutase)
- DHTKD1 (dehydrogenase E1 and transketolase domain containing 1)
- ENO1 (enolase 1)
- ENO2 (enolase 2)
- ENO3 (enolase 3)
- GAPDH (glyceraldehyde-3-phosphate dehydrogenase)
- GAPDHS (glyceraldehyde-3-phosphate dehydrogenase, spermatogenic)
- GCK (glucokinase)
- GPI (glucose-6-phosphate isomerase)
- HK1 (hexokinase 1)
- HK2 (hexokinase 2)
- HK3 (hexokinase 3)
- HKDC1 (hexokinase domain containing 1)
- LDHA (lactate dehydrogenase A)
- OGDH (oxoglutarate dehydrogenase)
- OGDHL (oxoglutarate dehydrogenase L)
- PDHA1 (pyruvate dehydrogenase E1 subunit alpha 1)
- PDHA2 (pyruvate dehydrogenase E1 subunit alpha 2)
- PFKFB1 (6-phosphofructo-2-kinase/fructose-2,6-biphosphatase 1)
- PFKFB2 (6-phosphofructo-2-kinase/fructose-2,6-biphosphatase 2)
- PFKFB3 (6-phosphofructo-2-kinase/fructose-2,6-biphosphatase 3)
- PFKFB4 (6-phosphofructo-2-kinase/fructose-2,6-biphosphatase 4)
- PFKL (phosphofructokinase, liver type)
- PFKM (phosphofructokinase, muscle)
- PFKP (phosphofructokinase, platelet)
- PGAM1 (phosphoglycerate mutase 1)
- PGAM2 (phosphoglycerate mutase 2)
- PGAM4 (phosphoglycerate mutase family member 4)
- PGK1 (phosphoglycerate kinase 1)
- PGK2 (phosphoglycerate kinase 2)
- PGM1 (phosphoglucomutase 1)
- PKLR (pyruvate kinase L/R)
- PKM (pyruvate kinase M1/2)
- PPP2R5D (protein phosphatase 2 regulatory subunit B'delta)
- TPI1 (triosephosphate isomerase 1)

Link: http://amigo.geneontology.org/amigo/term/GO:0006096
